Organism: Rattus norvegicus
Source: Gene Ontology annotations
Aspect: biological process
Evidence codes: IEA electronic annotation; ISO sequence orthology

Genes annotated directly (2):
- Dzip1 (DAZ interacting zinc finger protein 1): involved in, ISO
- Pcm1 (pericentriolar material 1): involved in, IEA; ISO

GO term: protein-containing complex localization to centriolar satellite
A protein-containing complex localization by which the complex is transported to, or maintained in, the centriolar satellite.
Identifier: GO:0140706
Parent terms: is a protein-containing complex localization
